Organism: Danio rerio
Source: FishEnrichr library GO Biological Process 2018
Set type: genes annotated to a Gene Ontology biological process

Genes (53):
ahr2, atad2b, dlx1a, dpf2l, eloca, elocb, erlin1, erlin2, foxo6a, foxo6b, gtf2f2a, gtf2f2b, heyl, hif1al2, jupa, jupb, leo1, mef2aa, meox1, ncoa1, ncoa2, ncoa3, ncoa6, nfia, nfic,
nfyc, npm1a, npm1b, nr1h3, nr1h4, nr1h5, onecutl, pcgf5a, pcgf5b, ppargc1a, ppargc1b, rel, rtraf, setd3, si:ch73-299h12, si:dkey-93h22, si:dkeyp-68b7, sirt2, taf4, taf4b, tbx5a, tcf12, tcf20, tcf21, tet1,
tet2, tet3, zgc:110158

Set: jun
